Kinase: EIF2AK4 (eukaryotic translation initiation factor 2 alpha kinase 4)
Species: Homo sapiens
Database: KEA3, Cheng.PPI library
Content: binding partners compiled by Cheng and colleagues

Interacting proteins (6):
- ARRB2 (arrestin beta 2)
- EWSR1 (EWS RNA binding protein 1)
- SMAD1 (SMAD family member 1)
- SMAD4 (SMAD family member 4)
- TGFBR1 (transforming growth factor beta receptor 1)
- USP46 (ubiquitin specific peptidase 46)
